SB-738004
Homo sapiens, Probes & Drugs

Targets (25):
- PRKCA (protein kinase C alpha): inhibitor; biochemical pActivity 5.89
- PRKCZ (protein kinase C zeta): inhibitor; biochemical pActivity 6.26
- CDC42BPB (CDC42 binding protein kinase beta): inhibitor; biochemical pActivity 5.71
- CDC42BPA (CDC42 binding protein kinase alpha): inhibitor; biochemical pActivity 5.67
- MELK (maternal embryonic leucine zipper kinase): inhibitor; biochemical pActivity 5.78
- FLT3 (fms related receptor tyrosine kinase 3): inhibitor; biochemical pActivity 5.92
- PKN2 (protein kinase N2): inhibitor; biochemical pActivity 6.91
- RPS6KB1 (ribosomal protein S6 kinase B1): inhibitor; biochemical pActivity 6.44
- PRKCD (protein kinase C delta): inhibitor; biochemical pActivity 6.19
- CLK1 (CDC like kinase 1): inhibitor; biochemical pActivity 5.85
- GSK3B (glycogen synthase kinase 3 beta): inhibitor; biochemical pActivity 6.14
- CDC7 (cell division cycle 7): inhibitor; biochemical pActivity 6.18
- PRKCQ (protein kinase C theta): inhibitor; biochemical pActivity 5.62
- CLK4 (CDC like kinase 4): inhibitor; biochemical pActivity 6.3
- PRKCB (protein kinase C beta): inhibitor; biochemical pActivity 5.87
- RPS6KA5 (ribosomal protein S6 kinase A5): inhibitor; biochemical pActivity 6.05
- CDK9 (cyclin dependent kinase 9): inhibitor; biochemical pActivity 5.95
- AAK1 (AP2 associated kinase 1): inhibitor; biochemical pActivity 6.29
- ROCK1 (Rho associated coiled-coil containing protein kinase 1): inhibitor; biochemical pActivity 6.74
- PKN3 (protein kinase N3): inhibitor; biochemical pActivity 5.88
- PKN1 (protein kinase N1): inhibitor; biochemical pActivity 6.26
- GSK3A (glycogen synthase kinase 3 alpha): inhibitor; biochemical pActivity 6.35
- PRKCI (protein kinase C iota): inhibitor; biochemical pActivity 6.32
- ROCK2 (Rho associated coiled-coil containing protein kinase 2): inhibitor; biochemical pActivity 7.08
- DYRK1A (dual specificity tyrosine phosphorylation regulated kinase 1A): inhibitor; biochemical pActivity 6.14
